Gene list: tpsab1
Species: Homo sapiens
Database: Harmonizome dataset GeneRIF Biological Term Annotations
Description: tryptase alpha/beta 1. Tryptases comprise a family of trypsin-like serine proteases, the peptidase family S1. Tryptases are enzymatically active only as heparin-stabilized tetramers, and they are resistant to all known endogenous proteinase inhibitors. Several tryptase genes are clustered on chromosome 16p13.3. These genes are characterized by several distinct features. They have a highly conserved 3' UTR and contain tandem repeat sequences at the 5' flank and 3' UTR which are thought to play a role in regulation of the mRNA stability. These genes have an intron immediately upstream of the initiator Met codon, which separates the site of transcription initiation from protein coding sequence. This feature is characteristic of tryptases but is unusual in other genes. The alleles of this gene exhibit an unusual amount of sequence variation, such that the alleles were once thought to represent two separate genes, alpha and beta 1. Beta tryptases appear to be the main isoenzymes expressed in mast cells; whereas in basophils, alpha tryptases predominate. Tryptases have been implicated as mediators in the pathogenesis of asthma and other allergic and inflammatory disorders. [provided by RefSeq, Jul 2008] (NCBI Entrez Gene Database, 7177)
Set type: biological term
Association: gene-biological term associations from literature-supported statements describing functions of genes
Measurement: association by literature curation

Genes (3):
SPAG11B TPSAB1 TPSB2
